Organism: Homo sapiens
Source: DisGeNET, all sources
Class: Neoplastic Process

Score below 0.1, mostly text-mined (12):
VEGFA, BCL2, ERBB2, IL4, IL5, LEP, RPE65, STAR, TP53, UVRAG, TP63, CKAP4

Disease: Parotid Neoplasms
UMLS: C0030581
